GO term: SNARE binding
Species: Aspergillus nidulans FGSC A4
Database: Gene Ontology annotations
Description: Binding to a SNARE (soluble N-ethylmaleimide-sensitive factor attached protein receptor) protein.
Identifier: GO:0000149
Synonyms: SNAP receptor binding
Parent terms: is a protein binding
Child terms with annotated genes: syntaxin binding (7)
Aspect: molecular function
Evidence codes: IBA biological aspect of ancestor; IEA electronic annotation

Genes annotated directly (2):
- ANIA_06531 (protein vps45): enables, IEA
- sly1 (syntaxin-binding protein): enables, IEA

Genes annotated directly: enables, IBA (5):
sec24, ANIA_01988, ANIA_05224, ANIA_03080, ANIA_01973

Further genes annotated to more specific terms (6):
- ANIA_02419 (putative plasma membrane SNARE protein (Sec9))
- ANIA_08769 (SNAP receptor SNC2)
- ANIA_04724 (Sec1 family protein)
- ANIA_04014 (protein vps52)
- ANIA_04890 (putative SNARE-dependent exocytosis protein (Sro7))
- ANIA_07993 (vacuolar protein sorting-associated protein 54)
